# histone H4K20 methyltransferase activity

Organism: Xenopus tropicalis
Source: Gene Ontology annotations
Aspect: molecular function
Evidence codes: IBA biological aspect of ancestor; IEA electronic annotation

Catalysis of the reaction: S-adenosyl-L-methionine + histone H4 L-lysine (position 20) = S-adenosyl-L-homocysteine + histone H4 N6-methyl-L-lysine (position 20). This reaction is the addition of a methyl group to the lysine residue at position 20 of the histone H4 protein.

Genes annotated directly: enables, IEA; IBA (5):
kmt5a, kmt5b, kmt5c, LOC116406437, smyd5

Further genes annotated to more specific terms (1):
- prdm6 (PR domain 6)

Identifier: GO:0042799
Synonyms: histone H4 lysine 20-specific methyltransferase activity; histone H4K20 methylation; histone lysine N-methyltransferase activity (H4-K20 specific); histone methylase activity (H4-K20 specific); histone methyltransferase activity (H4-K20 specific); histone-H4K20 methyltransferase activity
Parent terms: is a protein-lysine N-methyltransferase activity; is a histone H4 methyltransferase activity
Child terms with annotated genes: histone H4K20me methyltransferase activity (2); histone H4K20 trimethyltransferase activity (2); histone H4K20 monomethyltransferase activity (4)
